microRNA set: Phf6
Species: Mus musculus
Database: miEAA, NPInter mature

microRNAs (9):
mmu-miR-200c-3p, mmu-miR-200b-3p, mmu-miR-468-3p, mmu-miR-33-3p, mmu-miR-1898, mmu-miR-140-3p, mmu-miR-429-3p, mmu-miR-21a-3p, mmu-miR-876-3p
